Organism: Homo sapiens
Source: Harmonizome dataset GeneRIF Biological Term Annotations
Set type: biological term
Association: gene-biological term associations from literature-supported statements describing functions of genes
Measurement: association by literature curation

Genes (7):
- CKS1B (CDC28 protein kinase regulatory subunit 1B)
- MPHOSPH8 (M-phase phosphoprotein 8)
- CDK1 (cyclin dependent kinase 1)
- SSBP1 (single stranded DNA binding protein 1)
- MCM3 (minichromosome maintenance complex component 3)
- CKS1BP7 (CDC28 protein kinase regulatory subunit 1B pseudogene 7)
- RBL2 (RB transcriptional corepressor like 2)

Gene list: cdkdependent
